Organism: Mus musculus
Source: MSigDB 2026.2.Mm, Mammalian Phenotype Ontology

Members (39):
- Adgrv1 (adhesion G protein-coupled receptor V1)
- Alg10 (ALG10 alpha-1,2-glucosyltransferase)
- Atp2b2 (ATPase, Ca++ transporting, plasma membrane 2)
- Cacna1d (calcium channel, voltage-dependent, L type, alpha 1D subunit)
- Casp3 (caspase 3)
- Cdc14a (CDC14 cell division cycle 14A)
- Cdh23 (cadherin related 23 (otocadherin))
- Cdkn2d (cyclin dependent kinase inhibitor 2D)
- Cep78 (centrosomal protein 78)
- Chd7 (chromodomain helicase DNA binding protein 7)
- Cib2 (calcium and integrin binding family member 2)
- Clrn1 (clarin 1)
- Gata3 (GATA binding protein 3)
- Grid1 (glutamate receptor, ionotropic, delta 1)
- Ildr1 (immunoglobulin-like domain containing receptor 1)
- Kcnma1 (potassium large conductance calcium-activated channel, subfamily M, alpha member 1)
- Kcnq1 (potassium voltage-gated channel, subfamily Q, member 1)
- Kcnq4 (potassium voltage-gated channel, subfamily Q, member 4)
- Loxhd1 (lipoxygenase homology domains 1)
- Mkks (McKusick-Kaufman syndrome)
- Myo15a (myosin XVA)
- Myo7a (myosin VIIA)
- Pcdh15 (protocadherin 15)
- Pou1f1 (POU domain, class 1, transcription factor 1)
- Ripor2 (RHO family interacting cell polarization regulator 2)
- S1pr2 (sphingosine-1-phosphate receptor 2)
- Slc26a5 (solute carrier family 26, member 5)
- Sobp (sine oculis binding protein)
- Strc (stereocilin)
- Tecta (tectorin alpha)
- Thrb (thyroid hormone receptor beta)
- Tmprss3 (transmembrane protease, serine 3)
- Tmtc4 (transmembrane and tetratricopeptide repeat containing 4)
- Tnfrsf11b (tumor necrosis factor receptor superfamily, member 11b (osteoprotegerin))
- Tomt (transmembrane O-methyltransferase)
- Ush1g (USH1 protein network component sans)
- Usp53 (ubiquitin specific peptidase 53)
- Wfs1 (wolframin ER transmembrane glycoprotein)
- Whrn (whirlin)

Set: MP_ABSENT_DISTORTION_PRODUCT_OTOACOUSTIC_EMISSIONS
failure to create mechanical distortions in the inner ear when two primary tones are presented, indicating failure of outer hair cells to amplify basilar membrane motion
Exact source: MP:0004737
